Organism: Sus scrofa
Source: Gene Ontology annotations
Aspect: cellular component
Evidence codes: IEA electronic annotation

Genes annotated directly: located in, IEA (5):
ATP1B2, CTNNB1, DMTN, P2RY12, POPDC1

Further genes annotated to more specific terms (216):
DRD1, SH3YL1, GPR45, CIB4, PKD2L1, EPS8L2, TTC8, SLC28A3, NME1, ARHGEF2, RAB40B, PLD2, LOC100516957, PLXND1, ANTXR1, RIGI, PALM, CDHR1, LOC100521743, RIPOR2, RHO, GUCA1A, SCNN1A, ABCA7, PSD2,
GPR157, SMO, EHD1, MACF1, RAB8A, CDHR2, CNGA2, PTPRH, GAP43, PLEKHO1, PLB1, DAGLA, TRPV1, ITGAV, NCKAP1, ADGRE3, ABCG2A, PSD3, LAMP5, MC4R, JCAD, EPS8, SH3BGRL3, KANK1, PACSIN1,
BBIP1, OBSCN, DRD5, MPP2, DPEP1, TMEM17, FGR, SLC26A6, RHOA, ARF4, MYO6, SPRY2, LIMA1, MOSMO, MICALL1, SHISA7, GABRA4, CLCN2, SLC34A3, PLCG1, SHISA9, GNA12, WWC1, AQP1, PDE6H,
SCIMP, MTMR9, GRK2, EPS8L1, ADCY3, ARL6, IFIT5, MSN, PDXP, PSD, DIAPH1, APC, PPP1R9B, CNGA4, CFL1, GPER1, PODXL, CD24, ITGB1, SLC6A6, ITGA5, SLC27A4, SLC7A8, PTPRJ, ATP6V0A4,
CIB1, EEF1A1, APPL2, SYNJ2, FZD9, SYNE2, TSPEAR, SLC75A1, GNAT3, BBS9, ANK3, AMN1, DLC1, APC2, EFCAB7, ITGA3, CIB3, BBS1, EPHA2, ATP6AP2, MCHR1, SLC6A19, SRC, ARPC1A, GABRE,
LOC110259331, EVC2, GABRA3, BBS7, GNAT2, SHISA8, KCNC2, GABRA5, KCNC3, GABRA1, BMX, FAM3D, SLC9A3, RAP2B, UMOD, DPP4, PDE6G, ADAM17, PRCD, AIF1L, RAB25, PIP5K1A, KCNC1, PLA2G4F, CD44,
GPR161, ITGB3, KCNB1, TESC, GPR88, GABRG3, GUCY2D, AIF1, USH2A, LRP2, SLC17A4, KCNC4, ADGRV1, RASGRP2, AKAP5, TMEM231, ARL13A, PLEK2, EVC, RAP2A, ROBO2, VASP, ARF6, CLTRN, TRPM6,
PDE6B, ACE2, MYO10, GABRA6, GNAT1, BBS5, GABRG1, PACSIN2, SSTR3, SGCE, HIP1R, SEPTIN2, PLCG2, GPI, SPTBN1, PDE6C, CDC42, EPB41L5, LOC100518417, FAP, ARPC2, GNA13, BBS2, MYO1C, PROM2,
SI, ERBB2, CHRNA7, ROM1, ICAM5, PDE6A, BBS4, CDHR5, SLC22A5, EPS15, PDPN, SLC28A1, SNAP29, SLC3A1, CA4, PROM1

GO term: cell projection membrane
The portion of the plasma membrane surrounding a plasma membrane bounded cell surface projection.
Identifier: GO:0031253
Parent terms: is a plasma membrane region; part of plasma membrane bounded cell projection
Child terms with annotated genes: lamellipodium membrane (20); uropod membrane (2); pseudopodium membrane (1); brush border membrane (27); filopodium membrane (12); microvillus membrane (17); ruffle membrane (65); neuron projection membrane (34); muscle cell projection membrane (3); ciliary membrane (58)
